Isomerase
Homo sapiens, Human Protein Atlas

Genes (164):
ECH1, TRUB1, TPI1, PDIA6, TOP2A, PPIA, TXNDC5, RPUSD4, PPIAL4H, SDSL, FKBP9, PPIAL4C, ALOX12B, PUS7, GNPDA2, MPI, PTGIS, PTGES2, FKBP1B, TOP3A, PGM2, TOP1, HSD3B1, HYI, SPO11,
PPIG, PGM1, BRIP1, PDIA2, EBP, AMACR, FKBP11, RPE, PPWD1, PIF1, ERCC3, ISYNA1, PPIAL4E, ECI1, CYP2J2, THAP4, RECQL, PPIAL4G, ZGRF1, PUS1, GALE, PPIH, PGM3, PPIC, GSTA1,
RPE65, RECQL4, ERCC2, HSD3B2, PUS3, HSPD1, GALM, KATNA1, PPIF, KIF5A, PMM2, TWNK, GLCE, IDI1, FKBP8, FAHD2A, RTEL1, PPIL3, FKBP14, PUS7L, MCEE, P4HB, PUS10, PIN1, ECHS1,
LSS, PDILT, PTGES3, RPUSD2, BPGM, KIF1A, WRN, BLM, CYP2S1, SRR, PIN4, PGAM4, FKBP7, FKBP10, HELQ, PPIL4, ITPK1, TMX3, PPID, ENOSF1, DSEL, MMUT, KATNAL2, CRELD2, FKBP3,
PPIL1, ALOXE3, PMM1, TOP2B, GPI, KIF1B, FKBP1A, FAHD1, TMX1, FKBP4, FBH1, PDIA3, GSTZ1, HPGDS, FKBP2, EHHADH, PPIE, KATNAL1, TBXAS1, PDIA5, PUSL1, SPAST, PGM2L1, RECQL5, RENBP,
GFUS, DDX31, HFM1, TOP3B, PBLD, MRI1, DCT, PPIAL4F, TRUB2, PGAM2, PTPA, MIF, HSD17B4, DSE, NAXE, IDI2, ASCC3, PPIAL4D, FAHD2B, DKC1, TOP1MT, RPUSD3, PGAM1, FUOM, NKTR,
FKBP5, CRELD1, GNPDA1, RPIA, PTGES, RPEL1, PTGDS, DDX11, PPIB, CFTR, PPIAL4A, PDIA4, DEGS1, ECI2
